# acanthosis nigricans

Organism: Caenorhabditis elegans
Source: Alliance of Genome Resources disease annotations
Evidence codes: IEA electronic annotation

A pigmentation disease characterized by velvety, darkening of the skin usually in intertriginous areas.

Associated genes (7):
- C35A11.4 (Major facilitator superfamily (MFS) profile domain-containing protein): marker via orthology, IEA based on SLC2A3 (Hsa)
- egl-15 (Myoblast growth factor receptor egl-15;receptor protein-tyrosine kinase): implicated via orthology, IEA based on FGFR3 (Hsa)
- F13B12.2 (Major facilitator superfamily (MFS) profile domain-containing protein): marker via orthology, IEA based on SLC2A3 (Hsa)
- F53H8.3 (Major facilitator superfamily (MFS) profile domain-containing protein): marker via orthology, IEA based on SLC2A3 (Hsa)
- fdgt-1 (Facilitated glucose transporter protein 1): marker via orthology, IEA based on SLC2A3 (Hsa)
- K08F9.1 (Major facilitator superfamily (MFS) profile domain-containing protein): marker via orthology, IEA based on SLC2A3 (Hsa)
- R09B5.11 (Facilitated glucose transporter homolog): marker via orthology, IEA based on SLC2A3 (Hsa)

Identifier: DOID:3138
Synonyms: Acanthosis Nigrican; keratosis nigricans
Parent terms: is a pigmentation disease; is a Melanosis
Child terms with annotated genes: Beare-Stevenson cutis gyrata syndrome (1); Crouzon syndrome-acanthosis nigricans syndrome (1)
